microRNA set: ELMO2
Species: Homo sapiens
Database: miEAA, miRTarBase mature

microRNAs (8):
hsa-miR-141-3p hsa-miR-17-5p hsa-miR-193a-3p hsa-miR-193b-3p hsa-miR-200a-3p hsa-miR-200b-3p hsa-miR-200c-3p hsa-miR-429
